C-type glycerophospholipase activity
Arabidopsis thaliana, Gene Ontology annotations

A glycerophospholipase activity that cleaves the first phosphodiester bond between the phosphate and glycerol, producing a mono- or a diacylglycerol, depending on whether the substrate is a lysoglycerophospholipid or a glycerophospholipid.

Identifier: GO:0004629
Synonyms: C-type phospholipase activity; phospholipase C activity
Parent terms: is a glycerophospholipase activity; is a phosphoric diester hydrolase activity
Child terms with annotated genes: phosphatidylinositol-4,5-bisphosphate phospholipase C activity (8); phosphatidylcholine phospholipase C activity (2)
Aspect: molecular function
Evidence codes: IBA biological aspect of ancestor; IDA direct assay; IEA electronic annotation; TAS traceable author statement

Genes annotated directly (7):
- NPC1 (non-specific phospholipase C1): enables, IBA
- NPC2 (non-specific phospholipase C2): enables, IDA PMID:29300825; IDA PMID:29655284; IBA
- NPC4 (non-specific phospholipase C4): enables, IDA PMID:15618226; IBA; IEA
- NPC5 (non-specific phospholipase C5): enables, IDA PMID:18564386; IBA; IEA
- NPC6 (non-specific phospholipase C6): enables, IDA PMID:29655284; IBA
- PLC1 (phospholipase C1): enables, TAS PMID:11340187; IDA PMID:7732004; IEA
- PLC2 (phospholipase C 2): enables, IDA PMID:28827453; TAS PMID:9177324; IEA

Genes annotated directly: enables, IEA (4):
PLC5 AT2G40116 PLC4 AT3G55940

Shown not to apply (1):
- NPC3 (non-specific phospholipase C3): enables, IDA PMID:20045079

Further genes annotated to more specific terms (2):
PLC9, PLC8
